Organism: Homo sapiens
Source: Enrichr library Jensen COMPARTMENTS
Set type: proteins located in a subcellular compartment
Resource: http://compartments.jensenlab.org/

Genes (40):
MYO10, RHOD, CD163, VAV1, CTSK, CCL3, LGR4, MNT, CR1, MIP, CX3CR1, BAIAP2, TBX19, GLI1, ARRB2, AMPH, LGR5, ITGAL, DSP, HHIP, CD2, ITGAX, MICA, ADORA3, CD58,
CCR1, TNNT1, NOTCH1, FGF13, YARS1, GPC1, AFDN, CD2AP, LYN, NECTIN2, CD48, IAPP, CTSZ, HCST, OXA1L

Gene set: Cytoneme
